# hsa circ 0102722

Organism: Homo sapiens
Source: miEAA, NPInter mature

microRNAs (1):
- hsa-miR-145-3p
